Organism: Macaca mulatta
Source: Gene Ontology annotations
Aspect: molecular function
Evidence codes: IEA electronic annotation

Genes annotated directly (1):
- UAP1: enables, IEA

GO term: protein serine pyrophosphorylase activity
Catalysis of the reaction: protein phospho-serine + inositol 5-triphosphate pentakisphosphate = protein diphospho-serine + inositol 5-diphosphate pentakisphosphate.
Identifier: GO:0141090
Parent terms: is a phosphotransferase activity, phosphate group as acceptor
